mmu-miR-380-5p
Mus musculus, Enrichr library TargetScan microRNA 2017

Set type: predicted targets of a microRNA
Resource: http://www.targetscan.org/

Genes (1518):
A1cf, Aagab, Aak1, Aard, Aars1, Abcc6, Dcc, Abce1, Abcf3, Abhd13, Abtb2, Abtb3, Acaca, Acan, Acp2, Acsl1, Acsl4, Acsl6, Acss3, Actr2, Acvr2a, Acvr2b, Adam19, Adamts6, Adar, Adarb2,
Adcy1, Adcy2, Adcy7, Adgra1, Adgrf2, Adgrg6, Adgrl3, ADH1A, ADH1B, ADH1C, Adipor2, Adra2c, ADSS, Aff4, Afg3l2, Aga, Agfg2, Agk, Ago4, Agpat3, Agrn, Ahcyl2, Aida, Aif1l, Ak4,
Akain1, Akap8, Akirin2, Akr1b1, Akt3, Aldh5a1, Alg10, Alox8, Alpk1, Alpk3, Angpt1, Angpt2, Ank, Ankrd26, Ankrd40, Ankrd44, Ankrd49, Ankrd50, Anp32a, Antxr2, Ap3m1, Ap5m1, Apba1, Api5, Apln,
Aplnr, Apob, Apof, Apool, Aqp4, Arfgap2, Arfgef2, Arhgap20, Arhgap26, Arhgap28, Arhgap29, Arhgap32, Arhgef11, Arhgef12, Arhgef15, Arhgef3, Arhgef37, Arhgef6, Arid2, Arid4a, Arid5b, Ark2c, Arl1, Arl2bp, Arl5a,
Arl8a, Armc5, Arnt2, Arpc5, Arsk, Arx, Asb6, Asb8, Ascc1, Asf1a, Asic1, Atat1, Atg13, Atg14, Atg9b, Atn1, Atp10b, Atp10d, Atp11a, Atp1b4, Atp2b2, Atp2b4, Atp7b, Atp8a1, Atp8b4,
Atxn1, Atxn1l, B3galnt2, B3galt4, B3galt6, Bace1, Bach2, Bag1, BAGE2, BAGE3, BAGE4, BAGE5, Bbs7, Bcam, Bcat1, Bccip, Bcl11b, Bcl7a, Bean1, Bend4, Bfar, Bgn, Bicral, Bin3, Blk,
Bmi1, Bmp4, Bmp7, Bpifb4, Brd4, Brf2, Brpf3, Bsn, Btrc, C10ORF55, C10ORF62, C10ORF76, C10ORF90, C11ORF52, C15ORF52, C15ORF62, C16ORF58, C17ORF107, C17ORF82, C17ORF99, C1ORF141, C1qtnf3, C1qtnf6, C20ORF202, C22ORF46,
C2cd2, C2cd4c, C2ORF66, C2ORF68, C2ORF71, C3ORF58, C4ORF46, C6ORF89, C7, C7ORF49, Ca8, Cab39l, Cacna1b, Cacna1c, Cacna1d, Cacna1s, Cacng4, Cacng8, Cadps, Cadps2, Calcrl, Camk2b, Camkk2, Cand1, Cand2,
Capn2, Casp9, Cbl, Cbln3, Cbx5, Ccdc15, Ccdc178, Ccdc25, Ccdc50, Ccdc68, Ccdc87, Ccdc89, Ccdc93, CCL21, Ccl22, Ccn4, Ccn5, Ccna2, Ccnd3, Ccnjl, Ccnk, Ccnt2, Ccr1, Ccr7, Ccser1,
Cd180, Cd300lb, Cd302, Cd3d, Cd5, Cd80, Cd84, Cd86, Cd93, Cdc26, Cdc42bpa, Cdc42se1, Cdh1, Cdh8, Cdhr1, Cdk12, Cdk13, Cdk19, Cdk6, Cdkl2, Cdkl4, Cdon, Cds2, Cdv3, Cebpz,
Celf3, Celsr3, Cenpp, Cep164, Cep63, Cep68, Cers6, Cgnl1, Champ1, Chchd3, Chchd4, Chm, Chp2, Chrm3, Chrna2, Chrng, Chtop, Ciao1, Cib2, Cipc, Clasp2, Clca1, Clca2, Clcn5, Clcn6,
Cldn10, Clec16a, Clec1a, Clec4e, Clec7a, Clip1, CLLU1, Clmn, Clmp, Clock, Clpb, Cmklr1, Cmtm4, Cnksr3, Cnot6, Cntnap2, Col11a2, Col18a1, Col3a1, Col4a3, Col5a2, COMMD3-BMI1, Cops2, Cops9, Coq2,
Coq9, Corin, Coro6, Cox10, Cox20, Cpa6, Cpeb3, Cpne3, Cpne8, Cps1, Cpsf6, Cradd, Cramp1, Creb3l2, Crebrf, Crybg2, Csf1, Csf3, Csmd1, Csnk1a1, Csrnp3, Ctdsp2, Ctdspl, Ctif, Ctnna1,
Ctps1, Ctsb, Cxadr, Cxcl2, Cxcl3, CXORF36, CXORF40A, Cyb5b, Ahrr, Cysltr2, Cyth3, D630045J12Rik, Dab1, Dbt, Dcaf10, Dcdc2a, Dchs2, Dclk1, Dclre1b, Dcn, Dcp1a, Dcp2, Dcx, Ddhd2, Ddi1,
Ddx17, Ddx6, Dedd, Dele1, Depdc5, Dgat2l6, Dgcr8, Dgkq, Dhdds, Cit, Diaph1, Dio2, Dip2c, Diras2, Dkk1, Dkk2, Dkk3, Dlat, Dlc1, Dlec1, Dlg2, Dlgap1, Dll3, Dlx3, Dlx6, Dmc1,
Dmgdh, Dnaaf5, Dnaja2, Dnaja4, Dnajb2, Dnajc13, Dnajc19, Dnajc27, Dnajc6, Dnal1, Dnase2a, Dnm1, Dnm3, Dock5, Dok6, Dph3, Dpp10, Dpy19l2, Drp2, Dpysl5, Dram1, Draxin, Drc4, Dsc2, Dtd1,
Dthd1, Dusp18, Dusp22, Dusp4, Dvl1, Dydc1, Rho, Eaf1, Echdc1, Edar, Edem1, Eea1, Eeig1, Efcab14, Egfl8, Egln1, Egr3, Ehd4, Eif3a, Eif4h, Eif5a2, Elavl3, Elavl4, Elfn2, Elk4,
Elovl3, Elovl4, Elovl6, Emcn, Eme1, Eml1, Emx1, En2, Enpep, Enpp1, Enpp6, Entpd1, Entpd6, Entpd7, Ep400, Hlf, Epb41l3, Epb41l4b, Ephb1, Ephx2, Epm2aip1, Eps15, Erap1, Erbb3, Esrrg,
Etv5, Evi2a, F13a1, F2r, F2rl1, Faap100, Fads2, Fam114a1, Fam13c, Fam161b, Fam169a, Fam184b, Fam193b, Fam199x, Fam204a, Fam228a, Fam8a1, Fam91a1, Fancf, Fbn1, Fbrsl1, Fbxl16, Fbxl20, Fbxo28, Fcmr,
Fcrla, Fermt1, Fgf12, Fgfr3, Fhip1a, Fhod3, Fign, Fkbp4, Fktn, Flvcr2, Fmn1, Fmod, Fn3krp, Fndc3b, Fndc9, Foxj3, Foxp2, Foxq1, Frk, Frmd4a, Frmpd4, Fry, Fshr, Fstl1, Fstl4,
Fut4, Fut9, Fxyd3, Fyb2, Fzd3, G3bp2, Gabbr2, Gabra4, Gabrb2, Gabrg3, Gal3st3, Galnt15, Galnt2, Gas7, Gata2, Gatad2b, Gbgt1, Gcnt1, Gcsam, Gdnf, Gdpd4, Gem, Gfi1b, Gga2, Gid4,
Gjb3, Gjc2, Gjd3, Glg1, Gli2, Glipr1, Glis3, Gltp, Glud1, Glul, Gm14569, Gm2a, Gmeb2, Gmnc, Gmpr, Gna12, Gnat1, Gng4, Gnl1, Gnpat, Gorasp2, Gpam, Gpatch2l, Gpr173, Gpr26,
Gpr61, Gpr82, Gpr83, Gpt2, Grb7, Grhl3, Grik3, Grin2a, Grm5, Grm8, Grpr, Gse1, Gtf2e1, Gtpbp10, Gtpbp4, H2az1, Hcn1, Heatr6, Hecw2, Helz2, Hemk1, HHLA2, Hic1, Hip1, Hipk2,
HLA-DQA1, Hlcs, Hmg20a, Hmgb3, Hmox2, Hnf4g, Hnrnpa2b1, Hnrnpul2, Hook3, Hsd17b4, Hsdl2, Hspa12a, Htra3, Hunk, Hycc1, Hycc2, Dap, Ice2, Idua, Ifi44l, Ifng, Ifnlr1, Ift20, Igf2r, Igfbp5,
IGFL2, Ikbip, Ikbke, Ikzf4, Il10rb, Il12b, Il22ra1, Il2rb, Il33, Il34, Il7r, Ilf2, Ino80, Ipo8, Iqsec1, Irak3, Irgc, Irs1, Irx3, Isoc1, ISY1-RAB43, Itga2, Itgb8, Itih5, Itih6,
Itpr2, Itprip, Jade1, Jak1, Jcad, Jmjd6, Jmy, Jph1, Jph4, Kansl1l, Kcmf1, Kcna1, Kcnab1, Kcnab3, Kcnc2, Kcnd2, Kcne3, Kcnh7, Kcnj13, Kcnk10, Kcnk3, Kcnma1, Kcnn3, Kcnq3, Kcnq5,
Kcnv1, Kctd1, Kctd15, Kctd16, Kctd18, Kctd2, Kctd6, Kdm4c, Kdm6a, Kdm7a, Khdrbs2, KIAA0040, KIAA0408, KIAA0825, KIAA1217, Kif1a, Kif24, Kif26a, Kif3c, Kirrel3, Klhl18, Klhl20, Klhl22, Klhl24, Klhl25,
Klhl5, Klk12, Kmt2a, Kpna1, Kpna6, Krabd3, Kremen1, Krtap7-1, Ksr2, Ky, Lbh, Lgr4, Lhx1, Lima1, Lin28b, Lin9, LINC00598, Lix1, Lmcd1, Lmln, Lmo2, Lnpep, Loxl3, Lpar4, Lpgat1,
Lpp, Lratd2, Lrch2, Lrp12, Lrp3, Lrrc38, Lrrc4, Lrrc51, Lrrc8b, Lrrc8e, Lrrn3, Lsamp, Lsp1, Luc7l, Luzp1, LY75-CD302, Lynx1, Lypla1, Lysmd3, Lztr1, Mab21l2, Macc1, Maf, Magi3, Mamdc2,
Maml3, Manbal, Manea, Maoa, Map1b, Map2k7, Map3k13, Map3k14, Map6, Map6d1, Mapk11, Mapkap1, Marchf1, Marcks, Marcksl1, Mars2, Masp1, Mat2b, Maz, Mbnl2, Mbnl3, Mccc2, Mcf2, Mcm9, Mcmdc2,
Mctp2, Mdga2, Mdh1b, Med13l, Medag, Mef2c, Megf10, Megf9, Meltf, Hgf, Mettl8, Mfap3, Mff, Mgll, Mical2, Mical3, Micos10, Mid1, Mink1, Mitf, Mknk1, Mlec, Mllt1, Mllt3, Mmp13,
Mmp16, Mmp28, Mnt, Pfn2, Mpig6b, Mpp2, Mpped2, Mpzl1, Mrap, Mro, Mrpl11, Mrpl53, Mrrf, Msantd3, Msi1, Mstn, Mtap, Mtcl3, Mtg2, Mthfd2l, Mthfr, Mtmr3, Mtor, Mtrex, Mtx3,
Myadm, Mycbp2, Myh10, Mylk, Myo1d, Myo5a, Myo6, Myocd, Myot, Myzap, N4bp2, N4bp2l1, Naa15, Naa50, Nacc2, Naga, Nanos1, Napb, Nav1, Nav3, Nbr1, Ncaph2, Nck2, Ndc1, Ndst3,
Necab1, Necab3, Nedd9, Nefl, Negr1, Nek1, Nek7, Nelfcd, Neo1, Neurod1, Nexmif, Nfasc, Nfat5, Nfatc1, Nfia, Nfib, Nfic, Nfrkb, Nfya, Ngfr, Nhlh2, Nhs, Nipa1, Nipal1, Nipal3,
Nktr, Nkx2-4, Nln, Nmral1, Nmur1, Nnat, Nod2, Nop10, Nova1, Npas3, Npat, Npnt, Nptxr, Npy1r, Nr2c1, Nr2c2, Nrg1, Nrip1, Nrip2, Nrsn1, Nrsn2, Nsmaf, Nsmce3, Ntn1, Ntng1,
Ntsr2, Nuak2, Nudt2, Nudt21, Nudt4, Nufip2, Nwd1, Nyap2, Oca2, Ogg1, Olfml3, Olr1, Onecut2, Opalin, Opn1mw, Orai2, Orc6, Ormdl1, Osbpl11, Osbpl1a, Oscp1, Otx2, Oxct1, Oxsr1, P2ry13,
P2ry4, P3h1, Pacsin1, Pah, Paip2b, Pak5, Pak6, Palld, Pals1, Pappa, Paqr8, Pard6b, Parg, Parp14, Pax3, Pax6, Pax8, Pbrm1, Pbx1, Pcdh15, Pcdh18, Pcdh19, Pcgf5, Pck2, Pclo,
Pcp4, Pcsk2, Pde11a, Pde3b, Pde4a, Pde5a, Pdgfc, Pdgfra, Pdik1l, Pdk1, Pdk3, Pdzd4, Pecam1, Per1, Pex3, Pex5, Pfkfb2, Pfkfb3, Pggt1b, Pglyrp4, Pgm2l1, Pgm3, Pgrmc2, Phactr2, Phc1,
Phc3, Phf12, Phf20l1, Phf24, Phip, Phlda1, Phldb2, Phox2b, Pi4k2a, Pigr, Pigz, Pik3cd, Pik3r1, Pik3r3, Pim1, Pirt, Pitpnm3, Pitrm1, Pja2, Pknox2, Pkp1, Pla2r1, Plag1, Plagl2, Plcb4,
Plce1, Plcxd3, Plek, Plekha2, Plekha7, Plekhf1, Plekhm3, Plod3, Plpbp, Pls3, Pltp, Plxna2, Plxnc1, Pm20d2, Pnkd, PNLIPRP3, Pnma8a, Pnp, Podxl, Pofut1, Pold3, Polr2m, Postn, Pou2af3, Pou2f2,
Pou2f3, Ppa1, Ppat, Ppcdc, Ppfia2, Ppm1e, Ppm1f, Ppp1r13l, Ppp1r14c, Ppp1r1b, Ppp1r3d, Ppp1r3f, Ppp3ca, Ppp3cb, Ppp3r2, Pptc7, Prdm16, Prdm8, Prickle1, Prima1, Prkar2b, Prkca, Prkcb, Prkcq, Prkn,
Prlr, Prnd, Prph2, Prr18, Prr29, Prr5, Cap1, Psen1, Psmc5, Psmd5, Psme4, Psmf1, Ptar1, Ptbp3, Ptch1, Ptchd1, Ptchd4, Pten, Ptgs1, Ptp4a1, Ptp4a2, Ptpmt1, Ptpn13, Ptpre, Pum1,
Purb, Pwwp3b, Pmp22, Qki, Qrsl1, R3hdm4, Rab11fip1, Rab11fip2, Rab15, Rab22a, Rab31, Rab35, Rab3b, Rab43, Rab5b, Rab6b, Rab7, Rac1, Rad21, Rad23b, Ralgapa2, Ranbp17, Rap1gap2, Rapgef1, Rapgef3,
Raph1, Rasal2, Rasgef1a, Rassf3, Raver2, Rb1, Rbak, Rbbp9, Rbfox3, Rbm14, Rbm15b, Rbm20, Rbm3, Rbm33, Rbm4, Rbm47, Rbms2, Rbmxl2, Rbpms2, Rcan2, Rcor3, Rdh10, Reep1, Rell1, Rftn2,
Rfwd3, Rgma, Rgs6, Rhbdd1, Rhobtb1, Rhoh, Rhou, Ric8b, Rimkla, Rims3, Rin3, Rit2, Rnase13, Rnd2, Rnf111, Rnf115, Rnf128, Rnf144a, Rnf224, Rnf24, Rnf7, Rngtt, Ro60, Robo1, Robo2,
Rom1, Ror1, Rora, Rpap2, Rpe, Rpl41, Rplp0, Rps6ka2, Rps6ka6, Rps6kl1, Rrbp1, Rrm2, Rspo3, Rtkn, Rtl5, Runx1, Runx1t1, Runx2, Rxra, S100a9, S100pbp, S1pr1, Sall2, Samd10, Samd5, Satb2,
Sbds, Sbno1, Scai, Scml2, Scn2b, Scn3a, Scn8a, Scrib, Scrn1, Sdad1, Sdc3, Sdc4, Sdhc, Sec14l2, Sec22a, Sec62, Secisbp2, Sema3a, Sema5a, Sema6a, Sema6d, Septin6, Septin8, Serbp1, Serinc5,
Serpinb5, Serpinb7, Serpine1, Serping1, Sertad2, Sestd1, Setbp1, Setx, Aig1, Sf3a3, Sgsh, Sh2b1, Sh2d4a, Sh3bgrl, Sh3gl1, Sh3pxd2b, Sh3rf1, Sh3tc2, Shank2, Shc3, Shc4, Shisa7, Shisal1, Shroom4, Siah3,
Sirt1, Six1, Six4, Skida1, Slain1, Slc12a2, Slc12a8, Slc16a6, Slc17a6, Slc18a2, Slc19a3, Slc1a2, Slc1a3, Slc22a2, Slc22a23, Slc24a2, Slc25a12, Slc25a15, Gda, Slc25a23, Slc25a34, Slc25a53, Slc26a1, Slc26a10, Slc26a2,
Slc26a7, Slc2a8, Slc30a6, Slc36a2, Slc37a1, Slc38a12, Slc38a2, Slc41a1, Slc43a1, Slc4a4, Slc66a3, Slc6a20b, Slc6a3, Slc6a6, Slc7a11, Slc7a14, Slc8a2, SLCO1A2, Slfnl1, Slmap, Smad2, Smad3, Smad5, Smad9, Smarcc2,
Smc1a, Smcp, Smg1, SMR3B, Snai2, Sned1, Sntb1, Snx13, Snx27, Snx31, Snx7, Socs2, Socs3, Sorcs1, Xdh, Sord, Sort1, Sox5, Sox6, Sp3, Sp6, Spag8, SPATA12, Spata2, Spata2l, Specc1,
Spock2, Sprn, Spry2, Sptlc2, Sptssa, Srarp, Src, Srd5a3, Add1, Srek1ip1, Srgap1, Srgap2, Srgap3, Srm, Srrm4, Srsf1, Srsf7, SRSF8, Srxn1, Ss18l1, Sspn, Ssr2, St3gal2, St8sia2, Stau2,
Steap2, Steap4, Sting1, Stk16, Stk17b, Stk3, Ston1, Stxbp5, Stxbp5l, Susd5, Sv2b, Syde1, Syn2, Sync, Syncrip, Synj2bp, Syt4, Tab1, Tacr1, Taf4b, Tafa4, Tango2, Taok3, Tapt1, Tbl1x,
Tcf12, Tcf4, Tcf7, Tead1, Tenm1, Tent5d, Tet2, Tet3, Tex15, Tex2, Tfdp2, Tfec, Tff2, Tgfa, Tgfbr2, Tgfbr3, Th, Thap2, Thap6, Thoc2, Thsd4, Thy1, Timp2, Timp3, Tiparp,
Tle5, Tlr8, TLX1NB, Tmed10, Tmed5, Tmeff2, Tmem106b, Tmem121b, Tmem143, Tmem151b, Tmem164, Tmem167b, Tmem170b, Tmem185a, Tmem185b, Tmem220, Tmem229b, Tmem232, Tmem234, Tmem236, Tmem243, Tmem245, Tmem25, Tmem26, Tmem263,
Tmem33, Tmem37, Tmem71, Tmem87b, Tmem9b, Tmprss11e, Tmprss11f, Tmx2, Tnfrsf12a, Tnfrsf17, Tnk2, Tnks, Tnpo1, Tnrc6b, Tob1, Tollip, Top2a, TPD52L3, Tprg1, Tpsg1, Traf6, Trdn, Treml2, Trib1, Trim10,
Trim2, Trim25, Trim56, Triobp, Trmt9b, Trp53i11, Trub1, Tsc1, Tshz2, Tsn, Tspan18, Tspan33, Tspan9, Tspyl5, Tsr1, Ttbk1, Ttc13, Ttll5, Ttyh3, Tulp4, Tusc2, Tyw5, Uba6, Ube2ql1, Ube2r2,
Ube2z, Ube3a, Ube3b, Ubl4a, Ubn1, Ubr1, Ubr3, Ubtd2, Uggt1, Unc13c, Unc5c, Upp2, Uqcrb, Urb1, Usb1, Usp12, Usp31, Usp46, Uty, Vangl1, Vcan, Vcl, Vcpip1, Vezt, Vgll3,
Vipr1, Vipr2, Vpreb3, Vps13d, Vps36, Vtcn1, Wdcp, Wdr35, Wdr82, Wdr83, Wnk1, Wnk4, Wnt8b, Xkr7, Xkr8, Xpo7, Xrra1, Xylb, Xylt1, Yme1l1, Ythdc2, Ythdf3, Ywhab, Zbed4, Zbtb37,
Zc3h12b, Zc3h12c, Zc3h6, Zcchc8, Zdhhc15, Zdhhc17, Zdhhc20, Zdhhc21, Zdhhc23, Zdhhc3, Zdhhc8, Zfp202, Zfp3, Zfp346, Zfp365, Zfp367, Zfp36l2, Zfp382, Zfp451, Zfp46, Zfp473, Zfp655, Zfp697, Zfp91, Zfx,
Zfyve26, Zhx3, Zic3, Zic5, Zkscan1, Zmat4, ZNF226, ZNF264, ZNF384, ZNF471, ZNF660, ZNF853, Znhit6, Zxdc
